# Rarb (retinoic acid receptor, beta) (part 3 of 3)

Organism: Mus musculus
Source: UniBind robust binding sites
Method: ChIP-seq peaks with a well-placed motif match, within 1000 bases of a transcription start site; from most of the collection's experiments

Genes with a site, most supported first, continued:
B3galt6 9430015G10Rik Noc2l Cdk6 Fam133b Gm43017 Pex1 Rbm48 Gatad1 Krit1 Ankib1 Akap9 Cyp51 Fzd1 Cldn12 Dbf4 Slc25a40 Abcb1a Abcb4 Crot ENSMUSG00000099209 Gm37153 ENSMUSG00000114430 Tmem243 Dmtf1
Pclo Hgf Phtf2 Tmem60 Rsbn1l A630072M18Rik Ptpn12 Gsap Napepld Psmc2 Dnajc2 5031425E22Rik Rint1 Tomm7 Hycc1 Klhl7 Nup42 Nos3 Abcb8 Cdk5 Slc4a2 Fastk Tmub1 ENSMUSG00000105858 Agap3
ENSMUSG00000104190 Abcf2 Nub1 Rheb Prkag2os1 Prkag2 2900005J15Rik Galnt11 ENSMUSG00000054116 Kmt2c 1700096K18Rik Paxip1 Gm26608 Rbm33 Lmbr1 ENSMUSG00000097561 Nom1 Ube3c Dnajb6 ENSMUSG00000053121 Hadha Hadhb Selenoi Slc35f6 Mir5625
Mapre3 ENSMUSG00000106229 Tmem214 Khk Preb ENSMUSG00000101678 Gtf3c2 Eif2b4 Snx17 Ppm1g Nrbp1 Gm9970 Gckr Gpn1 ENSMUSG00000107142 Slc4a1ap Supt7l Mrpl33 Rbks Babam2 Fosl2 Ppp1cb Gm43312 Yes1 ENSMUSG00000107277
Pisd Prr14l Depdc5 Ywhah Ctbp1 Maea Uvssa Gm43851 Fam53a ENSMUSG00000097271 Slbp ENSMUSG00000106834 Tmem129 Tacc3 Fgfr3 ENSMUSG00000106896 Letm1 Poln Haus3 Mxd4 Rnf4 Fam193a Gm22847 Add1 Mir7036b
Nop14 Grk4 Htt Rgs12 Hgfac Trmt44 Acox3 Afap1 Tada2b Cfap184 D5Ertd579e Bloc1s4 Gm43701 Mrfap1 Wfs1 Msx1 Stx18 Zbtb49 Lyar Wdr1 Cpeb2 Gm43020 Cd38 Tapt1 Gm42984
Gm42981 Qdpr Lap3 Ncapg 1600023N17Rik Lcorl ENSMUSG00000105459 ENSMUSG00000029089 Adgra3 Gm42460 Dhx15 9230114K14Rik Ccdc149 Sepsecs Anapc4 Smim20 Rbpj Stim2 Pgcka1 Rell1 Tbc1d1 ENSMUSG00000097668 Fam114a1 Mir574 Klhl5
Rfc1 Lias Rpl9 Ugdh Smim14 Gm43552 ENSMUSG00000107195 Ube2k Pds5a N4bp2 ENSMUSG00000106978 Gm43323 Rbm47 Gm26725 Apbb2 Tmem33 Gm40314 Slc30a9 Guf1 ENSMUSG00000107291 Commd8 Atp10d Nfxl1 Tec Slain2
ENSMUSG00000052154 Fryl Ociad1 Dcun1d4 Snora26 Dancr Gm43416 Rasl11b Scfd2 Chic2 ENSMUSG00000106900 Gm19583 Pdgfra Srd5a3 Clock Gm7467 Exoc1 Cep135 Aasdh Ppat Paics Rest Polr2b Noa1 Cenpc1
ENSMUSG00000106282 Uba6 Ythdc1 Ugt2b34 Ugt2b1 Ugt2b36 Sult1d1 Gm43368 Utp3 Rufy3 Grsf1 Mob1b Dck Slc4a4 Adamts3 Cox18 Rassf6 Cxcl1 Parm1 Rchy1 Thap6 Cdkl2 Uso1 Sdad1 Cxcl10
ENSMUSG00000060183 Nup54 Mir6415 Scarb2 Fam47e Stbd1 Septin11 Gm43173 2010109A12Rik Ccni Mrpl1 Gm42604 Bmp2k Gm9484 Paqr3 Antxr2 Cfap299 ENSMUSG00000089809 Hnrnpd Hnrnpdl Enoph1 Sec31a 5430416N02Rik ENSMUSG00000098711 ENSMUSG00000098793
Gm42690 Cops4 ENSMUSG00000087786 Mrps18c Helq Gm43511 Abraxas1 Gm43514 Gpat3 ENSMUSG00000087611 Wdfy3 ENSMUSG00000106492 Ptpn13 Aff1 Hsd17b13 Hsd17b11 Nudt9 Gm43545 Thoc2l Gbp9 Gbp8 Gbp4 Gbp10 Gm43302 Gbp6
Gbp11 Lrrc8b ENSMUSG00000085771 Lrrc8d Zfp326 ENSMUSG00000099061 Gm29464 Zfp644 Gm28039 Tgfbr3 Btbd8 Gm26692 ENSMUSG00000105421 Rpl5 Mtf2 Ccdc18 Tmed5 Dr1 Pigg Gm43081 Slc49a3 Tmem175 Gak Dgkq Idua
Slc26a1 Fgfrl1 Gm15446 Zfp932 ENSMUSG00000097863 Gtpbp6 Golga3 ENSMUSG00000086247 Ankle2 ENSMUSG00000104970 Pgam5 Pole Pxmp2 Fbrsl1 Gm42596 Ddx51 Noc4l Ep400 Gm15559 Chek2 Hscb Pitpnb ENSMUSG00000099219 Gm27680 Tpst2
Tfip11 Srrd Hps4 Crybb3 2900026A02Rik Gm42161 Ficd Sart3 Iscu Ssh1 Usp30 Alkbh2 Ung Acacb Kctd10 Ube3b Mmab Mvk Fam222a Gltp Git2 Ankrd13a 4930515G01Rik Oasl1 Gm13822
Hnf1a Sppl3 Acads Mlec Coq5 Dynll1 ENSMUSG00000086368 Srsf9 Triap1 Gatc Cox6a1 ENSMUSG00000107288 Pxn ENSMUSG00000086849 Rplp0 Gcn1 Rab35 1110006O24Rik Bicdl1 Prkab1 Suds3 Taok3 Pebp1 Vsig10 ENSMUSG00000072688
Rfc5 ENSMUSG00000086075 Fbxo21 ENSMUSG00000088085 Spring1 Rnft2 Med13l Tbx3 Gm10390 Sdsl Sds Slc8b1 Drc10 Tpcn1 Ddx54 Rita1 Hectd4 Trafd1 Gm42020 Naa25 Tmem116 Erp29 Mapkapk5 Adam1a Gm42878
Acad12 Acad10 Brap Atxn2 Gm43571 Gm42866 Sh2b3 Pheta1 ENSMUSG00000104719 Ppp1cc Tctn1 Pptc7 Vps29 Rad9b Fam216a Gpn3 Arpc3 P2rx4 Anapc5 Rnf34 Kdm2b A930024E05Rik Orai1 ENSMUSG00000106555 Gm43412
Tmem120b 4932422M17Rik Setd1b AI480526 Hpd Bcl7a ENSMUSG00000087336 Mlxip Gm15747 Gm42907 Diablo Clip1 Gm42651 Gm43797 Zcchc8 Kntc1 Rsrc2 Ccdc62 Hip1r Vps37b ENSMUSG00000106261 Abcb9 Ogfod2 ENSMUSG00000085433 Mphosph9
Mtrfr Sbno1 ENSMUSG00000099144 Kmt5a Snrnp35 Tmed2 Ddx55 Gtf2h3 Eif2b1 Tctn2 Atp6v0a2 Ccdc92 Zfp664 Gm42838 Scarb1 ENSMUSG00000104932 Ubc Gm10382 Aacs Slc15a4 Gm43474 Ran Zfp11 Mrps17 Nipsnap2
Psph Cct6a Chchd2 Chchd2l2 Nupr2 Vkorc1l1 Gusb Crcp Asl Tpst1 Kctd7 Rabgef1 Tmem248 Gm6598 Sbds Tyw1 Gtf2i Clip2 Gm42884 Rfc2 Eif4h Limk1 Cldn3 Wbscr25 Abhd11
Bud23 Dnajc30 Vps37d Mlxipl Tbl2 Bcl7b Baz1b Pom121 Hip1 Rhbdd2 Por Styxl1 Mdh2 Ywhag Ssc4d Polr2j Lrwd1 Alkbh4 Prkrip1 Cux1 Ift22 4933404O12Rik Fis1 Vgf Ap1s1
Serpine1 Ufsp1 Mir8116 Srrt Pop7 9130604C24Rik Epo Gnb2 ENSMUSG00000090873 Tfr2 Mospd3 ENSMUSG00000105408 ENSMUSG00000029720 Fbxo24 Lrch4 Agfg2 Nyap1 Ppp1r35 Mepce Cyp3a13 Zkscan1 Zscan21 Zfp113 Cops6 Ap4m1
Mcm7 Cnpy4 Taf6 Lamtor4 Trappc14 6330418K02Rik Zfp68 Gm42815 Fam20c Pdgfa 6330403L08Rik Dnaaf5 ENSMUSG00000086873 Sun1 Get4 Cox19 Gpr146 Chlsn Zfand2a Micall2 Ints1 Psmg3 Gm26938 ENSMUSG00000087248 Mrm2
Nudt1 Iqce Brat1 Gna12 Sdk1 Foxk1 Ap5z1 Wipi2 Tnrc18 Fbxl18 Actb ENSMUSG00000090981 Spdye4b Rbak Zfp12 Ints15 Gm42501 Kdelr2 Gm20635 Daglb Rac1 Fam220a Smim10l3 Cyth3 Usp42
ENSMUSG00000097287 Aimp2 ENSMUSG00000079109 Ccz1 ENSMUSG00000093856 Lmtk2 Tecpr1 Gm43267 Bri3 Baiap2l1 Dmrt1i Trrap Pdap1 Bud31 Ptcd1 Cpsf4 Zfp655 Cyp3a11 Cyp3a25 ENSMUSG00000104895 Rnf6 Cdk8 Usp12 ENSMUSG00000104845 Rpl21
Mtif3 Lnx2 Polr1d Urad Pan3 Pomp Slc46a3 Mtus2 Gm15721 2210417A02Rik Katnal1 Gm15408 Hmgb1 Uspl1 Mm2pr Hsph1 Brca2 N4bp2l1 Gm43598 N4bp2l2 Pds5b ENSMUSG00000097321 Gm42642 Vps50 Casd1
Pdk4 Slc25a13 Gm20619 Gm27018 ENSMUSG00000097669 Sdhaf3 Gm26774 C1galt1 Mios Coxfa4 Tmem106b Tmem168 Samtor Mdfic Gm36503 Met Capza2 Wnt2 Lsm8 ENSMUSG00000106874 Tspan12 Gm30270 Ing3 Cped1 Aass
Ndufa5 Asb15 Wasl Pot1a Zfp800 Gcc1 Snd1 Hilpda Calu Tnpo3 Tspan33 Strip2 Smkr-ps Ube2h 1700095J07Rik Klhdc10 1700012C14Rik Cep41 Copg2 ENSMUSG00000085321 Gm37728 Mkln1 Mkln1os Plxna4os1 Akr1b1
Akr1b7 Bpgm Cald1 ENSMUSG00000060411 Agbl3 Cyren Wdr91 Cnot4 Nup205 Stmp1 Mtpn Creb3l2 Gm7463 Trim24 Atp6v0a4 Zc3hav1 Ubn2 Gm23010 Parp12 4930599N23Rik Kdm7a Gm49041 Ndufb2 Gm16272 Braf
Mrps33 Ssbp1 Casp2 Zyx Gm44284 2010310C07Rik Epha1 Arhgef5 Gm44731 Tpk1 Cul1 ENSMUSG00000052241 Ezh2 Pdia4 ENSMUSG00000094557 Zfp398 Zfp746 Zfp467 Lrrc61 Rarres2 Repin1 Gm44965 Zfp775 AI854703 Gimap9
Tra2a Ccdc126 Cycs 5430402O13Rik Spmip4 Mir148a Snx10 Skap2 Gm44077 ENSMUSG00000085696 Hibadh Tax1bp1 Gm43966 Chn2 9130019P16Rik Wipf3 Plekha8 Mturn Gm28402 Nod1 Ggct Gars1 Mindy4 Lsm5 Avl9
Kbtbd2 ENSMUSG00000108080 Fkbp9 ENSMUSG00000108260 Nt5c3 Vmn1r4 Ppm1k ENSMUSG00000092903 Lancl2 Vopp1 Abcg2 Herc3 Tigd2 Gprin3 Gng12 ENSMUSG00000053442 Gadd45a E230016M11Rik Serbp1 Rpia Eif2ak3 Rmnd5a Rnf103 Chmp3 ENSMUSG00000107406
Kdm3a Mrpl35 Immt Gm44771 St3gal5 Gm29438 ENSMUSG00000108371 Atoh8 Retsat Elmod3 Tgoln1 ENSMUSG00000072999 Dnah6 ENSMUSG00000107440 Suclg1 Gm44202 Pole4 Aup1 Htra2 ENSMUSG00000079511 Ccdc142 Mrpl53 ENSMUSG00000087578 Mogs Wbp1
Rtkn Mthfd2 Gm43890 Tet3 B230319C09Rik Dguok Atp6v1b1 Tex261 Gm44127 Cyp26b1 Exoc6b Spr Spr-ps1 Rab11fip5 Cct7 Pradc1 Nat8f2 Tprkb Nat8f1 Nat8b-ps Dusp11 4930553P18Rik Tgfa Timcc Snrpg
C87436 ENSMUSG00000101655 Pcbp1 1600020E01Rik Mxd1 Snrnp27 Gmcl1 Gm44036 Aak1 2610306M01Rik Gfpt1 Gm44418 Rab43 Isy1 Cnbp ENSMUSG00000107798 Rpn1 Eefsec ENSMUSG00000107561 Ruvbl1 Gm43999 Abtb1 Gm15612 Mcm2 Chchd6
Txnrd3 Chst13 Uroc1 Zxdc Cfap100 Gm44117 Klf15 Gm44236 Aldh1l1 Slc41a3 Iqsec1 Nup210 Hdac11 ENSMUSG00000097693 1810044D09Rik Tmem43 Chchd4 Gm45217 Nr2c2 Mrps25 Rbsn Adamts9 ENSMUSG00000045095 Slc25a26 Lrig1
Tmf1 Arl6ip5 Frmd4b Mitf Foxp1 ENSMUSG00000088699 Pdzrn3 Trnt1 Crbn Setmar Itpr1 ENSMUSG00000098674 Gm44101 Bhlhe40 0610040F04Rik Arl8b Edem1 Lmcd1 Thumpd3 Gm43868 Setd5 Gt(ROSA)26Sor Mtmr14 Brpf1 Gm43935
Ogg1 Gm15492 Tada3 Arpc4 Rpusd3 Il17rc Creld1 Emc3 Fancd2 Brk1 Gm44199 Irak2 Gm43963 Gm43912 Tatdn2 Atg7 Tamm41 Gm44079 Tsen2 Raf1 ENSMUSG00000107994 Mbd4 Ift122 Plxnd1 Tmcc1
Washc2 9530062K07Rik Zfand4 Gm44103 Marchf8 Gm44957 Cxcl12 Gm45083 Zfp637 Hnrnpf Gm43863 Csgalnact2 Zfp9 Ankrd26 Adipor2 Wnt5b Erc1 Rad52 ENSMUSG00000097831 Wnk1 Gm44148 Slc6a13 Slc6a12 Mug7-ps M6pr
Gm16556 Gm5112 Foxj2 Gm26826 Necap1 Pex5 Gm18840 Phb2 Emg1 Ptpn6 Spsb2 Tpi1 Cdca3 Usp5 ENSMUSG00000055818 Ptms Zfp384 Ing4 Gm44597 ENSMUSG00000107761 Chd4 Nop2 Iffo1 Gapdh Mrpl51
Ncapd2 Ltbr Tnfrsf1a Plekhg6 Cd9 Ndufa9 Tigar Parp11 ENSMUSG00000056771 Fkbp4 Gm10069 Pzp2 Clec2d 2310001H17Rik Gm47861 Gabarapl1 ENSMUSG00000097675 Magohb Gm44958 Etv6 Gm17088 Lrp6 ENSMUSG00000107728 Borcs5 Dusp16
Gpr19 2810454H06Rik Cdkn1b Lockd Gprc5a Fam234b Atf7ip Gm44140 H2aj ENSMUSG00000105415 Art4 Pde6h Strap Mgst1 Pyroxd1 Gys2 Kcnj8 Cmas C2cd5 Etnk1 Bhlhe41 Stk38l Ppfibp1 Mrps35 Mansc4
Tfpt Prpf31 Cnot3 ENSMUSG00000085039 Tsen34 Mboat7 Rps9 Leng8 D030047H15Rik Leng9 Ppp1r12c Dnaaf3 Tmem86b Kmt5c Tmem238 Ube2s Isoc2a Zfp524 Fiz1 Gm44973 Zfp865 Gm45133 U2af2 Epn1 Zfp787
Gm45841 Zfp667 ENSMUSG00000109080 Zfp582 Zfp78 Clcn4 Mir5620 Zfp606 Zfp110 ENSMUSG00000110320 Zfp128 Rps5 Zfp446 Slc27a5 Trim28 Chmp2a Ube2m Mzf1 Kat6b-ps2 Sult2a8 Selenow Nop53 ENSMUSG00000093249 Bicra Napa
Dhx34 Ccdc9 Zc3h4 Tmem160 Ap2s1 Strn4 Fkrp Prkd2 Dact3 9330104G04Rik Gng8 ENSMUSG00000108671 Calm3 ENSMUSG00000108807 Ccdc61 Irf2bp1 Sympk Foxa3 Six5 Fbxo46 Qpctl Snrpd2 Opa3 Vasp ENSMUSG00000097266
Fosb Gm44698 Ercc2 A930016O22Rik Mark4 Trappc6a Bloc1s3 Ppp1r37 Gemin7 Clasrp Clptm1 Apoc2 Apoc4 Apoc2l Apoe Nectin2 Cblc Gm16174 Bcl3 Zfp112 Zfp235 Smg9 Zfp428 Irgq Gm53033
Pinlyp Xrcc1 Rps19 Arhgef1 Rabac1 Pou2f2 Mir7048 Dedd2 ENSMUSG00000108523 Zfp526 Gsk3a Erf Cic Lipe 4732471J01Rik Dmac2 Bckdha Exosc5 Ccdc97 Cyp2a22 Gm50480 Cyp2f2 Egln2 Rab4b Snrpa
Actmap Coq8b Gm44641 Shkbp1 Blvrb Prx ENSMUSG00000087371 Pld3 2310022A10Rik Psmc4 Dyrk1b Supt5 Rps16 ENSMUSG00000077711 Zfp36 Paf1 Med29 Gmfg Samd4b Mrps12 Sars2 Sirt2 Nfkbib Hnrnpl Gm44702
Ech1 Actn4 Map4k1 Eif3k Kcnk6 Yif1b Spint2 Dpf1 Zfp568 Zfp146 Gm5113 Tbcb Polr2i 1700020L13Rik Wdr62 Alkbh6 E130208F15Rik ENSMUSG00000109049 Prodh2 Arhgap33 Hspb6 Proser3 Mir9769 Lin37 Psenen
U2af1l4 Gm49396 Cox6b1 Haus5 Gm21982 Tmem147 Tmem147os Usf2 Gm17077 ENSMUSG00000097750 Lsr Fam187b Fxyd1 Hpn Uba2 Gpi1 Gm12758 ENSMUSG00000086526 Garre1 Lsm14a ENSMUSG00000108732 Kctd15 Pepd Cebpg ENSMUSG00000108333
Cebpa Gm45091 Lrp3 Gpatch1 Rhpn2 Nudt19 ENSMUSG00000097509 Ankrd27 Rgs9bp Pdcd5 Zfp507 E130304I02Rik Uri1 Ccne1 1600014C10Rik ENSMUSG00000108332 Plekhf1 Pop4 Gm28453 Zfp939 ENSMUSG00000046372 Zfp619 Gm44573 2610021A01Rik Zfp141
Zfp976 Zfp975 Etfb Etfbl Ctu1 ENSMUSG00000108783 Aspdh Josd2 Emc10 Garin5a Pold1 Kcnc3 ENSMUSG00000109491 Myh14 Vrk3 Zfp473 Akt1s1 Tbc1d17 Mir707 Ap2a1 ENSMUSG00000109111 Cpt1c Irf3 Bcl2l12 Scaf1
Rras Fcgrt Rps11 Gm45713 Flt3l Slc6a21 Ppfia3 Mtag2 Snrnp70 Kcna7 Gys1 Ruvbl2 ENSMUSG00000076036 Bax Tulp2 Gm45808 Dhdh Plekha4 Ppp1r15a 0610005C13Rik Dbp Sphk2 Rpl18 Cyth2 Gm45444
Kdelr1 Tmem143 Syngr4 Gm45674 Abcc6 Nomo1 Saal1 Gtf2h1 Hps5 Gm5331 Tsg101 Uevld Spty2d1 Gm32031 Tmem86a Gm45474 Zdhhc13 Csrp3 Gm2788 E2f8 Htatip2 Fancf Gas2 Svip Cyfip1
Herc2 Gm34121 Gm27252 Klf13 Trpm1 Mtmr10 Gm45212 Mphosph10 Mcee Nsmce3 Tjp1 Tars3 Tm2d3 1810008I18Rik Pcsk6 Gm20684 Snrpa1 Selenos Gm45081 Chsy1 Lrrk1 Lysmd4 1700112J16Rik Lrrc28 Fam169b
ENSMUSG00000086628 Gm44946 ENSMUSG00000099853 Gm44688 1700011C11Rik Gm44686 Chd2 Chaserr Akap13 AU020206 Klhl25 Mrps11 Mrpl46 Aen Isg20 Abhd2 ENSMUSG00000108387 Fanci Polg ENSMUSG00000108599 Pex11a Wdr93 Gm44974 Anpep Ap3s2
ENSMUSG00000097699 Zfp710 Sema4b Cib1 Gdpgp1 Ngrn Prc1 Unc45a Fes Furin Blm Crtc3 Iqgap1 Sec11a Gm44899 Zfp592 Pde8a Cpeb1 Whamm Ramac Efl1 Saxo2 ENSMUSG00000109383 Mex3b Mesd
Gm49493 Abhd17c ENSMUSG00000097016 Gm22177 Zfand6 2610206C17Rik Ctsc Gm44751 Tmem135 Gm44995 Fzd4 Picalm 2310010J17Rik Tmem126a Gm44907 Tmem126b Pcf11 Rab30 ENSMUSG00000074024 Ddias Prcp Usp35 Kctd21 Ndufc2 Rsf1
Aamdc Clns1a Rsf1os2 Aqp11 Myo7a Capn5 Acer3 Tsku Lrrc32 Thap12 ENSMUSG00000086477 Uvrag Gm45185 Dgat2 Gm45012 Rps3 Snord15a Arrb1 Gm15635 Slco2b1 Neu3 Xrra1 Spcs2 Gm18959 Rnf169
Pold3 Lipt2 Coa4 ENSMUSG00000082210 Plekhb1 Fam168a P2ry2 Fchsd2 Atg16l2 Stard10 Gm20476 Arap1 ENSMUSG00000110239 Gm45548 ENSMUSG00000110195 Clpb Inppl1 ENSMUSG00000073985 Anapc15 Lamtor1 Tomt Lrrc51 Xntrpc Rnf121 Xndc1
Pgap2 Nup98 Rhog Stim1 Rrm1 Fhip1b Gm45885 Hpx Trim3 Arfip2 ENSMUSG00000089847 Gm45799 Dnhd1 Rrp8 Ilk Taf10 Tpp1 Rpl27a Snora3 Akip1 Zfp143 ENSMUSG00000073867 Wee1 Ampd3 Rnf141
Eif4g2 Zbed5-ps Galnt18 Mical2 Parva Bmal1 Btbd10 Far1 ENSMUSG00000089467 Copb1 Psma1 Cyp2r1 Insc ENSMUSG00000030664 Sox6 Snord14a Rps13 Gm44777 Pik3c2a ENSMUSG00000108461 Nucb2 Rps15a Arl6ip1 Smg1 4930583K01Rik
Coq7 Gde1 Ccp110 Knop1 Iqck Acsm1 Rexo5 Eri2 Lyrm1 Dcun1d3 Anks4b Uqcrc2 Gm45112 Mosmo ENSMUSG00000097343 Polr3e Slc68a2 Cdr2 Mettl9 ENSMUSG00000053358 Gga2 Ndufab1 Rbbp6 ENSMUSG00000108452 Arhgap17
Lcmt1 Aqp8 Kdm8 Nsmce1 Il4ra Gm44876 Il21r Katnip Gtf3c1 Xpo6 Sbk1 Spns1 Sh2b1 Tufm Atxn2l Eif3c Gm25579 Sgf29 2510046G10Rik Sult1a1 ENSMUSG00000082922 Bola2 Slx1b Mapk3 Ypel3
ENSMUSG00000055323 Tbx6 Ppp4c Aldoa Gm57854 Ino80e Hirip3 Taok2 Tmem219 Cdipt Cdiptos Maz ENSMUSG00000064429 Qprt Cd2bp2 Mylpf Tbc1d10b Dctpp1 Sephs2 Gm44729 Zfp768 Zfp747 Zfp688 Prr14 Srcap
1700008J07Rik Rnf40 Cfap119 Zfp629 Bcl7c Mir762 Fbxl19 Hsd3b7 Gm45204 Stx4a Bckdk Kat8 Fus Armc5 Zfp696 Tial1 Gm32816 Bag3 Inpp5f Mcmbp Sec23ip Gm44672 Ate1 Nsmce4a Btbd16
ENSMUSG00000050189 2310057M21Rik Pstk Oat Fam53b Zranb1 Edrf1 Uros Bccip Dock1 9430038I01Rik Glrx3 Ppp2r2d Mapk1ip1 Bnip3 Lrrc27 Stk32c Gm45328 Spef1l Zfp511 Tubgcp2 Fuom Echs1 Mtg1 Or13s1-ps1
Cyp2e1 Urah Bet1l Ric8a Sirt3 Psmd13 Pgghg Ifitm2 Gm45717 Ifitm3 Gm45299 Ptdss2 Rnh1 Hras Lrrc56 Rassf7 Mir210 Phrf1 Cdhr5 Tmem80 Deaf1 Gatd1 Cend1 Slc25a22 Rplp2
Pnpla2 Tspan4 Polr2l Gm45416 Chid1 Ap2a2 Tollip Mob2 Ifitm10 Ctsd Mrpl23 Cd81 R74862 Tssc4 Cdkn1c Slc67a1 Nap1l4 Cars1 ENSMUSG00000086828 Nadsyn1 Dhcr7 Mir3105 Ppfia1 Gm44929 Insr
Arhgef18 Pex11g Mcoln1 Pnpla6 Xab2 Pet100 Trappc5 Gm45231 Clec4g Evi5l Timm44 Ccl25 Elavl1 Shcbp1 Slc10a2 Efnb2 ENSMUSG00000040467 Lig4 Abhd13 Gm45044 3930402G23Rik Naxd Cars2 Ing1 Ankrd10
Mir7238 Gm45592 Tubgcp3 4931415C17Rik Gm15353 F7 F10 Proz Cul4a Pcid2 Lamp1 Slc9d1 Dcun1d2 ENSMUSG00000107742 Rasa3 Cdc16 Upf3a Champ1 Tdrp Cln8 Arhgef10 Mcph1 Agpat5 Gm21769 2610005L07Rik
Slc25a15 1810012K16Rik ENSMUSG00000097042 Vdac3 Dkk4 Ap3m2 ENSMUSG00000054822 Kat6a Gpat4 ENSMUSG00000103925 Gins4 Golga7 Gm45412 Gm26714 Ido2 Adam9 Tm2d2 Letm2 ENSMUSG00000043794 Nsd3 Plpp5 Lsm1 Bag4 Ash2l Hgsnat
Pomk Fnta Rnf170 Hook3 Gm45692 Thap1 Zfp703 Plpbp ENSMUSG00000091154 Rab11fip1 Mak16 Ppp2cb Ubxn8 Gsr Gtf2e2 ENSMUSG00000049476 Gm45817 Leprotl1 Gm8268 Dusp4 ENSMUSG00000109773 Ppp1r3b Gm45469 Gm45301 Mfhas1
Lonrf1 Trmt9b Dlc1 Fgf20 Micu3 Mir7666 Vps37a Cnot7 Slc7a2 B430010I23Rik ENSMUSG00000085445 Pcm1 Cyp4v3 Tlr3 Gm45542 Ccdc110 Ufsp2 Cfap96 Lrp2bp Ankrd37 Gm45253 Acsl1 Cenpu Casp3 Primpol
Irf2 Gm16675 Ing2 ENSMUSG00000074357 Cdkn2aip Wwc2 Tenm3 Vegfc Spcs3 Hpgd Fbxo8 Cep44 Hmgb2 Galnt7 ENSMUSG00000110289 Aadat Mfap3l ENSMUSG00000109930 Hpf1 Clcn3 ENSMUSG00000045746 Nek1 Cbr4 Cpe Msmo1
Tmem192 Gm45242 Naf1 Gm22018 Psd3 Sh2d4a Ints10 Atp6v1b2 Slc18a1 Zfp930 Zfp781a Gm25661 Zfp868 Zfp866 Gm20422 Gmip Ndufa13 Yjefn3 Gatad2a Sugp1 Mau2 Tm6sf2 Nr2c2ap Borcs8 Rfxank
ENSMUSG00000079033 Slc25a42 Armc6 Sugp2 Homer3 Cope Ddx49 Upf1 Crtc1 Rex1bd Uba52 Kxd1 Fkbp8 Ssbp4 Gm45546 Pgpep1 Lsm4 Jund ENSMUSG00000080058 Gm3336 Pde4c Rab3a Pik3r2 ENSMUSG00000100691 Mast3
Arrdc2 Ccdc124 Rpl18a Myo9b Haus8 Ocel1 Nr2f6 Abhd8 Mrpl34 Dda1 Gtpbp3 Bst2 Mvb12a Pgls Colgalt1 Unc13a Jak3 Zfp709 Zfp882 Zfp617 Zfp961 Tpm4 Rab8a Gm16091 Ap1m1
Klf2 Eps15l1 Gm45779 Calr3 1700030K09Rik Mir7068 Cherp Slc35e1 ENSMUSG00000097000 Tmem38a Smim7 Sin3b Tom1 Gm45822 Mcm5 Nr3c2 Slc10a7 Rbmxl1 Lsm6 Mmaa ENSMUSG00000097174 Smad1 Otud4 Anapc10 Abce1
Gab1 ENSMUSG00000109587 Usp38 Elmod2 Scoc Ndufb7 Gm45823 Dnajb1 Gipc1 Pkn1 Ddx39a Asf1b Gm10644 Prkaca Samd1 Mir8111 Misp3 Mir1199 Rfx1 C330011M18Rik Dcaf15 Brme1 Cc2d1a Zswim4 D8Ertd738e
Trmt1 Nacc1 Nfix Dand5 Rad23a Calr ENSMUSG00000087685 Gcdh ENSMUSG00000003812 Rnaseh2a Prdx2 Thsd8 ENSMUSG00000118643 Hook2 Get3 Trir Tnpo2 Fbxw9 A230103J11Rik Mir7070 Dhps Wdr83 Wdr83os Man2b1 Vps35
Orc6 4921524J17Rik 1700051O22Rik Gpt2 Dnaja2 Itfg1 Phkb Lonp2 N4bp1 ENSMUSG00000098434 Zfp423 Tent4b Cyld Gm45504 Sall1 Chd9 Gm45640 Gm6658 Rbl2 Aktip Gm45427 Ces1e Ces1g Gm45764 Amfr
Nudt21 Ogfod1 Bbs2 Mt2 Gm45774 Mt1 ENSMUSG00000110524 Nup93 Gm15889 Herpud1 Gm15890 Cpne2 Psme3ip1 Rspry1 Pllp Gm7418 Ciapin1 Coq9 Polr2c Katnb1 Gm31036 Usb1 Zfp319 Cfap20 Gins3
Setd6 Cnot1 4930513N10Rik ENSMUSG00000110661 Slc38a7 Got2 Cdh5 Cmtm4 Dync1li2 ENSMUSG00000110630 Nae1 Ca7 Pdp2 Ciao2b Ces2a Ces2c Gm45725 Ces3a Cbfb ENSMUSG00000064494 Phaf1 Tradd Fbxl8 Hsf4 Fhod1
Slc9a5 Kctd19 Lrrc36 Zdhhc1 Atp6v0d1 ENSMUSG00000104168 Ctcf Tsnaxip1 Ranbp10 Thap11 Nutf2 ENSMUSG00000110586 Edc4 Pskh1 Lcat Slc12a4 Dus2 Ddx28 Pla2g15 Slc7a6os Prmt7 Smpd3 Zfp90 Tango6 Utp4
Chtf8 Derpc Rpl10-ps2 Cog8 Nip7 Cyb5b Nfat5 Nob1 Psmd7 Zfhx3 Txnl4b Dhx38 Hp Dhodh Ist1 Zfp821 Ap1g1 Phlpp2 Gm17344 Tat Zfp612 Vac14 Cog4 Sf3b3 Fcsk
Ddx19a Ddx19b Aars1 Pdpr ENSMUSG00000084808 Glg1 Wdr59 Znrf1 Ldhd Zfp1 Bcar1 Tmem170 Gabarapl2 Nudt7 Wwox ENSMUSG00000090217 Maf Gm45733 Dynlrb2 Cmc2 Cenpn Atmin 1700030J22Rik Gcsh Gan
Cmip ENSMUSG00000110459 Hsd17b2 Hsbp1 Mlycd Osgin1 Necab2 Mbtps1 Dnaaf1 Hsdl1 Taf1c Atp2c2 Meak7 Cotl1 Usp10 ENSMUSG00000092329 Zdhhc7 A130014A01Rik A330074K22Rik Gse1 Mir7687 Gins2 ENSMUSG00000097773 Clmb Cox4i1
Emc8 Gm27021 Irf8 Foxc2 Fbxo31 Map1lc3b Zcchc14 Klhdc4 ENSMUSG00000077421 Slc7a5 ENSMUSG00000074052 Ca5a Zfpm1 Zc3h18 Mvd Snai3 Rnf166 Ctu2 Piezo1 Trappc2l Galns Gm45893 Ankrd11 2810013P06Rik Rpl13
ENSMUSG00000064450 Sult5a1 Chmp1a Spata33 Cdk10 Spata2l Vps9d1 Zfp276 Tcf25 Def8 Afg3l1 Rab4a Ccsap Nup133 Gm45890 Abcb10 Taf5l Galnt2 Pgbd5 Cog2 2310022B05Rik Arv1 Ttc13 Sprtn Exoc8
Egln1 Tsnax Sipa1l2 Coa6 Irf2bp2 ENSMUSG00000110498 Gm31718 Gm26397 Tomm20 Pard3 Nrp1 Mir1903 Itgb1 Zfp1006 Kbtbd3 Aasdhppt Msantd4 Tmem123 Birc2 Birc3 Cep126 Arhgap42 Mtmr2 Cep57 Fam76b
Sesn3 Cwc15 Kdm4d Mre11a Ankrd49 Med17 Bkgd Taf1d Cep295 Smco4 Chordc1 Zfp317 Zfp560 ENSMUSG00000110910 Zfp846 Fbxl12os Gm48069 Fbxl12 Ubl5 Pin1 Shfl Ppan S1pr2 Mrpl4 Icam1
Icam4 Raver1 ENSMUSG00000086016 ENSMUSG00000111497 Tyk2 Cdc37 ENSMUSG00000097439 Keap1 Atg4d Kri1 Cdkn2d Slc44a2 Gm39302 Ilf3 Dnm2 Carm1 Yipf2 Timm29 Smarca4 Spc24 Kank2 Angptl8 Rab3d Ccdc159 Tmem205
Swsap1 Rgl3 Prkcsh Odad3 Zfp653 Gm16845 Gm49318 Elof1 ENSMUSG00000111856 Acp5 Pigyl 1810064F22Rik Zfp809 Gm48478 Anln Rp9 Dpy19l1 Gm47772 Herpud2 Gm29642 Septin7 Eepd1 Gm25346 Vps26b Ncapd3
Snx19 ENSMUSG00000111109 Aplp2 Nfrkb ENSMUSG00000111771 Ets1 St3gal4 4930581F22Rik Dcps Tirap Srpra Foxred1 Rpusd4 Sir2l1 Cdon Hyls1 Pate2 Stt3a Gm26787 Tmem218 Slc37a2 Gm48081 Ccdc15 Robo4 Zfp202
Mir100hg Sc5d Gm36435 Tbcel Tlcd5 D630033O11Rik Nectin1 A030010E16Rik Usp2 Rnf26 Gm26737 Gm49380 Cbl Nlrx1 Hinfp Dpagt1 H2ax ENSMUSG00000105072 Gm48853 Hmbs Vps11 Hyou1 ENSMUSG00000111088 Slc37a4 Rps25
Trappc4 Cenatac Bcl9l Gm47205 Treh BC049987 Ift46 Tmem25 Gm48702 Kmt2a ENSMUSG00000110773 Ube4a Mpzl2 Cep164 Bace1 Pcsk7 Rnf214 A830035O19Rik Sidt2 Sik3 Apoc3 Apoa4 Apoa5 Zpr1 Bud13
Rexo2 Gm5617 Rbm7 Nnmt Zbtb16 Usp28 Ttc12 Pts Gm47077 Tex12 Pih1d2 Nkapd1 Dlat Dixdc1 Fdxacb1 Cfap68 Ppp2r1b Sik2 Arhgap20 Fdx1 Rdx Ddx10 Poglut3 Npat Atm
Acat1 Cul5 Gm16124 Tnfaip8l3 Dmxl2 Idh3a Dnaja4 Skic8 Hykk Psma4 AY074887 Ube2q2 Fbxo22 Nrg4 Tmem266 Etfa Tspan3 Hmg20a Peak1 Snx33 Imp3 Snupn ENSMUSG00000074284 Sin3a Neil1
Commd4 Prmt2ip Ppcdc Scamp5 Cox5a Scamp2 Ulk3 Csk Cyp1a2 Cyp1a1 Edc3 Clk3 Arid3b Ubl7 Nptn Neo1 Adpgk Bbs4 Arih1 Hexa Parp6 Pkm Myo9a Senp8 Uaca
ENSMUSG00000111147 Rplp1 Kif23 Glce Mir5133 Anp32a Fem1b Cln6 Pias1 Gm24526 Map2k5 2300009A05Rik Gm16759 Aagab Iqch Smad3 Smad6 Lctl Uchl4 Map2k1 Dis3l Rab11a Dennd4a Ints14 Dpp8
ENSMUSG00000095738 Parp16 Clpx Gm16218 Pdcd7 Spg21 Plekho2 Rbpms2 Oaz2 Trip4 Csnk1g1 Ppib Snx1 Ciao2a Dapk2 Usp3 Aph1c Gm17098 Rab8b Rps27l Lactb Tpm1 Rora Gtf2a2 Rnf111
Mindy2 Gm10642 Adam10 Lipc Cgnl1 Tcf12 Zfp280d Gm27253 Mns1 4930509E16Rik Rab27a Onecut1 Atosa Arpp19 Mapk6 4933433G15Rik Lrrc1 ENSMUSG00000099094 Gclc Elovl5 Fbxo9 Cilk1 ENSMUSG00000065037 C920006O11Rik Eef1a1
Cdc50a 4930429F24Rik Myo6 Irak1bp1 Lca5 Ttk Bckdhb Gm36278 Tent5a Ibtk ENSMUSG00000103715 Dop1a Rwdd2a Pgm3 Me1 A330041J22Rik Cyb5r4 Snx14 Syncrip Snhg5 9430037G07Rik 9330159M07Rik Gm26611 Morf4l1 Tbc1d2b
ENSMUSG00000111666 Plscr1 Plscr2 Dipk2a U2surp Gm28424 ENSMUSG00000110827 Paqr9 Atr 1700065D16Rik Gk5 Tfdp2 Atp1b3 Rnf7 Rasa2 ENSMUSG00000102097 Pxylp1 Faim Pik3cb Armc8 Dbr1 Nck1 Stag1 Pccb Msl2
Ppp2r3a Gm7364 Cep63 Anapc13 Amotl2 Ryk Trf Inhca Topbp1 Cdv3 Nphp3 Gm33054 Uba5 Acad11 Dnajc13 Gm37563 Mrpl3 Nudt16 Aste1 Nek11 Atp2c1 Col6a6 Glyctk Wdr82 Twf2
Alas1 Gm33564 Poc1a Dusp7 Rpl29 Acy1 Pcbp4 Gm28959 Tex264 Rad54l2 Dcaf1 Rbm15b Manf ENSMUSG00000090207 Mapkapk3 Cish Gm17040 Hemk1 6430571L13Rik Tmem115 Nprl2 Cyb561d2 Rassf1 Tusc2 Hyal2
Gm9917 Hyal1 Hyal3 Naa80 Ifrd2 Gm16343 Gnai2 Slc38a3 Rbm6 Mon1a Traip Gmppb Amigo3 Rnf123 Apeh Dag1 Nicn1 Gpx1 Gm37401 Usp4 Klhdc8b Ccdc71 Usp19 Qrich1 Impdh2
Ndufaf3 ENSMUSG00000103103 Mir191 ENSMUSG00000092915 Dalrd3 Wdr6 Arih2 Slc25a20 Prkar2a Ip6k2 Gm23034 Nckipsd Slc26a6 Pfkfb4 Gm38004 Trex1 Ccdc51 Tma7 Nme6 ENSMUSG00000070282 Cdc25a Map4 Dhx30 Elp6 Scap
Setd2 Nbeal2 Als2cl Tmie Gm10030 Ccrl2 Lrrfip2 Mlh1 Epm2aip1 Pdcd6ip Clasp2 Ubp1 Glb1 Tmppe Cnot10 Dync1li1 Cmtm6 Cmtm7 Cmtm8 Gpd1l Stt3b Tgfbr2 Cmc1 Gm17399 Golga4
Gm2415 Gm16295 Ctdspl Vill Acaa1b Oxsr1 Acaa1a Xylb Wdr48 Gm2449 Csrnp1 ENSMUSG00000111639 Xirp1 Rpsa Gm24044 Myrip Eif1b D830035M03Rik 5830454E08Rik Gm39460 Ctnnb1 Ulk4 ENSMUSG00000110863 Sec22c Ss18l2
Nktr Higd1a ENSMUSG00000111079 Cyp8b1 Gask1a Gm47122 Ano10 Abhd5 Tcaim Gm47140 1110059G10Rik Kif15 Cdcp1 Limd1 Sacm1l Fyco1 Flicr Ppp1r3f Prickle3 Gpkow Wdr45 Gm45208 Tfe3 Gripap1 Pim2
Slc35a2 Hdac6 Suv39h1 Rbm3 Rbm3os Tbc1d25 Ebp Mid1ip1 Bcor Atp6ap2 1810030O07Rik Med14 Gm14634 Usp9x Cask Maoa Kdm6a Rp2 Jade3 Rgn Cdk16 Il13ra1 Pgrmc1 Slc25a5 Steep1
Ube2a Upf3b Cul4b Mcts1 C1galt1c1 ENSMUSG00000080896 Stag2 Zdhhc9 Bcorl1 Zfp280c Rap2c Phf6 Hprt1 Mospd1 Mmgt1 Htatsf1 Fmr1 ENSMUSG00000098736 Mtm1 Cetn2 Nsdhl Zfp275 Bcap31 Abcd1 Idh3g
Ssr4 Naa10 Hcfc1 Mecp2 Emd Fam50a ENSMUSG00000015290 Ikbkg Fam3a Dkc1 Vbp1 Pls3 Dmd Gk Pola1 Zfx Klhl15 Fam90a1b Apoo Maged1 Arhgef9 Las1l Msn Yipf6 Stard8
Pja1 Eda Igbp1 Pdzd11 Kif4 Snx12 Med12 Gjb1 Zmym3 Nono Taf1 Ogt Rps4x Hdac8 Jpx ENSMUSG00000099189 Abcb7 5530601H04Rik Pbdc1 Atp7a Pgk1 Hmgn5 Timm8a1 Morf4l2 Slc25a53
Rnf128 Tbc1d8b Prps1 Tsc22d3 Nxt2 Tmem164 Amot Vcf2 Apex2 Fam120c A230072E10Rik Phf8 Tspyl2 Mbtps2 Bclaf3 Pdha1 Cdkl5 Rbbp7 Txlng Zrsr2 Ca5b Siah1b Gemin8 Ofd1 Trappc2
Rab9 Tceanc Gm15261 Hccs Gm15246
